Organism: Homo sapiens
Source: MSigDB 2026.2.Hs, GO biological process

Members (200):
GRN, FAM3A, CR1L, COL3A1, SERPING1, FYN, DHX58, IL6ST, LYN, WDR41, TGFB1, MAPK3, PRKAR2A, XCL1, IL33R, IL12A, ANXA1, HLA-B, STAT2, YTHDF2, PLK2, IRAK3, ATG5, CLEC12A, HLA-A,
MICA, NR1H2, PRKAR1A, ARG1, KLRD1, NECTIN2, IFNB1, IL18, IL12RB2, LGALS3, MASP1, ZDHHC18, NPY5R, MIR105-1, OAS1, CLEC12B, C4BPB, BTLA, TNFAIP3, MAPK14, IFI16, RC3H1, RHBDF2, LILRB4, ASCL2,
SMAD7, NLRP6, CD55, KIR2DL4, YES1, PTPN6, MMP12, C9orf72, GIGYF2, CEP63, FURIN, SAMSN1, CLU, SLAMF8, PPARG, TREM2, PTPRC, IL2, MIR21, SMCR8, IL27RA, CD274, NPY, GNAS, MC5R,
ACOD1, CR2, ZC3H12A, GRB2, ALOX15, PARP1, SERPINB4, ENPP3, CCR2, HLA-F, PSMB4, EBI3, AHR, PSMA1, IL33, BANF1, DRD2, ATG12, HLA-DRB1, SFN, PRKAR1B, UFL1, LILRB1, IL4I1, CD69,
PVR, PARP3, FOXJ1, CD46, LOXL3, MIR19A, AMBP, TRIM21, METTL3, HLA-G, SRC, TIGIT, LAG3, YWHAZ, SUSD4, NCKAP1L, INS, OAS3, CD160, INPP5D, KLRC1, NLRP4, HCK, TRAFD1, HAVCR2,
TNFSF4, NMI, SOCS5, TYRO3, TNFRSF14, HFE, TBX21, CD300A, A2M, IFNA2, EIF4E2, LYAR, SYK, CNOT7, NLRC3, FOXP3, PDCD1, PRKAR2B, MIR181B1, YTHDF3, DCST1, DDX39A, ARG2, DTX4, SPI1,
JAK3, CR1, LGALS9, PIM1, IFNL1, PARP14, CD80, SMIM30, ARRB2, FGR, SAMHD1, NR1H3, TTLL12, IL18BP, PLCG1, FCGR2B, USP18, MIR302E, CACTIN, TREX1, ISG15, USP5, NLRC5, SERPINB9, MKRN2,
STAT5A, RPS19, DNAJA3, NECTIN4, MUL1, LGALS1, SLAMF1, USP15, PTPN2, CRK, FER, C4BPA, USP38, CEACAM1, HLA-E, VSIG4, SELENOS, RC3H2, MIR4691, POMC, SPINK5, MIR19B1, TNFSF18, CD59, OTOP1

Gene list: GOBP_NEGATIVE_REGULATION_OF_IMMUNE_RESPONSE
negative regulation of immune response
Exact source: GO:0050777
